Organism: Homo sapiens
Source: miEAA, NPInter mature

microRNAs (2):
- hsa-miR-124-3p
- hsa-miR-183-3p

microRNA set: SMCO4
